Organism: Homo sapiens
Source: DSigDB
Evidence: PubChem bioassay activity

Targets (17):
- NFE2L2 (NFE2 like bZIP transcription factor 2): Potency 27.306 uM; Potency 42.1632 uM
- RACGAP1 (Rac GTPase activating protein 1): IC50 91.26 uM
- SMN2 (survival of motor neuron 2, centromeric): Potency 12.5893 uM; Potency 15.8489 uM; Potency 28.1838 uM
- AHR (aryl hydrocarbon receptor): AhR Potency (uM) 8.54718 uM
- CYP2C19 (cytochrome P450 family 2 subfamily C member 19): Potency 10.0 uM
- RAB9A (RAB9A, member RAS oncogene family): Potency 10.0 uM
- ESR1 (estrogen receptor 1): Potency 0.7943 uM; Potency 0.8913 uM; Potency 1.5199 uM; Potency 3.0593 uM
- NR1I2 (nuclear receptor subfamily 1 group I member 2): Potency 44.6684 uM
- PIM2 (Pim-2 proto-oncogene, serine/threonine kinase)
- MRGPRX1 (MAS related GPR family member X1)
- CYP2D6 (cytochrome P450 family 2 subfamily D member 6 (gene/pseudogene)): Potency 15.8489 uM
- ATAD5 (ATPase family AAA domain containing 5): Potency 20.5878 uM
- NPC1 (NPC intracellular cholesterol transporter 1): Potency 9.2 uM
- TP53 (tumor protein p53): Potency 10.0 uM
- CYP1A2 (cytochrome P450 family 1 subfamily A member 2)
- NR3C1 (nuclear receptor subfamily 3 group C member 1)
- CYP2C9 (cytochrome P450 family 2 subfamily C member 9): Potency 6.3096 uM

Compound: daidzein
